Organism: Xenopus laevis
Source: Xenbase phenotype annotations

Genes whose perturbation gives this phenotype (4):
- bmpr1b.L (bone morphogenetic protein receptor type 1B L homeolog): morpholino injection PMID:26780949
- aldh1a2.S (aldehyde dehydrogenase 1 family member A2 S homeolog): morpholino injection PMID:22405964
- bmpr1b.S (bone morphogenetic protein receptor type 1B S homeolog): morpholino injection PMID:26780949
- aldh1a2.L (aldehyde dehydrogenase 1 family member A2 L homeolog): morpholino injection PMID:22405964

Phenotype: decreased width of the head
skinny or decreased width of the head.
Identifier: XPO:0103827
Synonyms: skinny head
